# lauric acid metabolic process

Organism: Candida tropicalis MYA-3404
Source: Gene Ontology annotations
Aspect: biological process
Evidence codes: IEA electronic annotation

The chemical reactions and pathways involving lauric acid, a fatty acid with the formula CH3(CH2)10COOH. Derived from vegetable sources.

Genes annotated directly (1):
- ALK8 (Alk8p): acts upstream of or within, IEA

Identifier: GO:0048252
Synonyms: lauric acid metabolism; n-dodecanoic acid metabolic process; n-dodecanoic acid metabolism
Parent terms: is a medium-chain fatty acid metabolic process
